# 2-oxoglutarate metabolic process

Organism: Homo sapiens
Source: Harmonizome dataset GO Biological Process Annotations 2015
Set type: biological process

The chemical reactions and pathways involving oxoglutarate, the dianion of 2-oxoglutaric acid. It is a key constituent of the TCA cycle and a key intermediate in amino-acid metabolism. (Gene Ontology, GO_0006103)

Genes (16):
IDH3B, D2HGDH, TAT, KYAT3, STAT5A, OGDH, STAT5B, IDH2, GOT1, GPT2, ADHFE1, GHR, L2HGDH, AADAT, IDH1, GOT2

Link: http://amigo.geneontology.org/amigo/term/GO:0006103
